Organism: Homo sapiens
Source: miEAA, miRPathDB GO Biological process mature

microRNAs (4):
- hsa-miR-186-5p
- hsa-miR-324-5p
- hsa-miR-331-3p
- hsa-miR-92a-3p

microRNA set: SCF-dependent proteasomal ubiquitin-dependent protein catabolic process
